ciliary dyskinesia, primary, 48, without situs inversus
Homo sapiens, GenCC gene-disease validity submissions

Identifier: MONDO:0031054

Genes (1):
- NME5 (NME/NM23 family member 5): limited (autosomal recessive, Ambry Genetics); moderate (autosomal recessive, ClinGen) PMID:12169685 PMID:14499630; limited (unknown, Labcorp Genetics (formerly Invitae)) PMID:32185794; moderate (autosomal recessive, PanelApp Australia) PMID:32185794
